Organism: Homo sapiens
Source: ChEA3 tissue library, pancreas
Content: genes co-expressed with the factor in samples of this tissue

Co-expressed genes (300):
TSNAX ZNF583 RGS22 RNF180 ARL14EP TVP23B HMGCLL1 SETMAR DNAJC3 POLK CNOT7 FBXL5 ZNF24 PALS2 SAR1B RNF13 LYRM2 DYNC1I1 PRMT9 CLGN FAM204A ZNF441 SCG5 FBXO8 PEX2
THAP5 RANBP6 THUMPD3 DNAJB14 NECAP1 NAP1L2 STXBP5L C9orf72 CTD-2554C21.2 NOL4 RAB39B MCPH1 TMEM38B DNAJB9 ZNF148 LIN7C TIGD6 CCDC181 CYLD ZNF717 GALK2 UTP23 NBEA PLEKHF2 ARL1
NAP1L5 PON3 KIF3A GNPDA2 COG2 MISO1 CFAP36 FRRS1L PRPF18 SPATA7 EID1 ZNF570 RAB18 PCDHAC1 DYNLT3 SEC22C CTNNA2 TATDN3 ZNF658B SLC25A51 CAPZA2 LRRC49 MICU2 HELQ SMU1
GDAP1 TMX4 ZNF252P YIPF6 PEG3 TMEM232 ZNF502 KCNMB2 MOAP1 HIPK3 RCAN3 UFM1 ASNSD1 DHFR2 ANXA7 RFK ZNF25 WDR7 TTC8 RAB33B TDRD9 BAG5 NKIRAS1 ARL6 NLGN1
SELENOT CPE ZZZ3 TMEM196 ZNF501 AKTIP MIGA1 RXYLT1 FUNDC2 CGRRF1 FAM171B ENSA IFT88 RABL3 ZNF660 ZDHHC21 EVI5 ZIK1 GTF2B UBE2W RIMS2 RRAGD RSBN1 GPRASP1 APPL1
AKAIN1 EIF4E SLC9B1 ASB8 ARPP19 TTBK2 EPM2AIP1 ZBTB6 ZNF433 GPRASP2 DMXL1 ICA1L PAM SGSM1 TM2D3 MSANTD4 ZNF781 AFTPH PGGT1B NRXN1 TXNDC15 FAM169A ARMH4 KLHL28 SLC71A1
DNAJC24 KLHL8 FBXO33 CALM1 COQ10B SFMBT1 BBIP1 SUSD4 ZNF329 MAGI2 RP11-113D6.10 ZNF181 FGF9 FOCAD ELAC1 RUFY3 MAGEH1 ZNF658 ZNF709 RALYL SPART NME5 CPEB3 RETREG1 NDUFA5
DCAF10 KLHL32 DDX25 ZNF844 SGK3 ZNF510 SRP54 DENND6A DNAL1 SSR1 PCDH17 SRBD1 SELENOF RTCB ENPP2 ZFP28 SYNJ2BP GLRA3 MEI4 ZNF350 FGF12 PELO PRXL2C FBXO21 MYO3A
SCFD1 ZCCHC18 SLC2A13 ATP6V1H NAP1L3 ZNF483 BEX5 DBR1 PAK3 IRAK4 PNMA2 DDX24 GABRB3 ARMCX5 CRBN ENPP4 FBXO3 MAP9 RORB ZNF277 SELENOK TMEM167B MCM9 NUDT3 POLI
ATRNL1 OSCP1 UBE3A SERINC1 ERLEC1 KATNAL1 NUCB2 UFL1 LZTFL1 HNRNPH2 RORA PUS3 SMAD4 TMEM200A DPP8 ZKSCAN7 HSPA13 ANKEF1 IFT46 TMED10 ZNF542P LAMTOR3 VWA5A RCHY1 ZNF439
ZBTB41 ZNF32 MICU3 KCTD18 ABCA5 KCNB2 MAPK10 ZYG11B RBM23 TRIM23 SLC25A46 LINGO2 PJA2 EMC3 TTC5 WI2-1896O14.1 EAPP AKAP6 PPM1K HDHD2 SYT4 IFT57 IBTK BBS9 SEC62
TMOD2 ZXDA CDH18 KBTBD6 ZNF136 BBS12 TSGA10 SCAMP1 JAKMIP2 ARG2 CDS2 PNPLA8 BCAS2 IER3IP1 PLCL2 UNC79 TYW2 IFT70A ZRANB1 ANO5 VAMP4 ZNF14 CFAP61 ABHD10 GPR158

Transcription factor: ZNF559 (zinc finger protein 559)
